Organism: Homo sapiens
Source: miEAA, GO Annotations indirect mature

microRNAs (14):
hsa-miR-3180-5p hsa-miR-874-5p hsa-miR-7854-3p hsa-miR-488-3p hsa-miR-520a-5p hsa-miR-98-5p hsa-miR-1972 hsa-miR-3689d hsa-miR-525-5p hsa-miR-6730-5p hsa-miR-5681a hsa-miR-5008-5p hsa-miR-6851-5p hsa-miR-665

microRNA set: dolichyl pyrophosphate Glc1Man9GlcNAc2 alpha-1,3-glucosyltransferase activity (GO:0042283)
